Organism: Caenorhabditis elegans
Source: WormEnrichr library Coexpression Predicted GO Biological Process 2018
Set type: genes predicted for the term from their co-expression with genes already linked to it

Genes (200):
unc-53, cho-1, npr-27, irk-1, nlp-14, tyra-3, unc-18, cpna-5, ptp-3, klu-2, marc-5, tag-180, jun-1, gbb-2, ser-2, lgc-38, mec-10, unc-103, aex-3, egl-8, unc-25, ubc-17, abts-3, pde-3, ncx-4,
flp-11, mec-7, cpna-4, npr-28, K09E9.4, daf-38, daf-5, dyn-1, ida-1, cha-1, ceh-24, K11H12.9, unc-104, F21D12.3, cat-1, snt-7, tbc-16, pde-1, cle-1, tig-2, unc-14, unc-58, olrn-1, flp-13, egl-21,
ser-7, che-12, mec-17, flp-7, ser-4, acy-2, ift-139, lgc-4, jnk-1, lgc-39, tbc-18, pde-4, lim-4, flp-17, kcnl-2, unc-13, flp-18, tax-6, capa-1, clip-1, dgk-1, unc-86, rbf-1, flp-8, egl-23,
sbt-1, lgc-58, gpcp-1, flp-12, F10E7.9, ser-3, unc-73, lgc-56, sng-1, npr-16, pde-6, kvs-1, snet-1, cab-1, rab-3, trk-1, twk-43, gbb-1, tom-1, rga-6, daf-7, glr-5, mec-3, cwp-5, dop-3,
unc-80, exp-1, gcy-32, unc-7, ceh-23, mef-2, tmc-1, unc-43, npr-18, lron-14, dop-1, acr-15, F54C9.7, sol-1, glr-1, dop-5, unc-2, unc-79, twk-17, gsa-1, mps-1, F09G8.5, eat-4, kin-29, unc-10,
mec-9, ckr-2, gcy-8, egl-36, kin-2, osm-1, unc-17, cdka-1, npr-3, mec-4, glc-3, scd-2, camt-1, acr-12, gpa-7, twnk-1, mec-12, unc-41, flp-1, F43C9.2, unc-77, tpa-1, lgc-36, gcy-18, sra-12,
gar-2, rab-37, nmr-1, mec-1, unc-36, lgc-41, acr-2, nca-2, egl-47, hif-1, snt-4, pdfr-1, gar-1, nlp-1, daf-37, unc-9, sad-1, klu-1, ZK470.1, mec-18, deg-3, lite-1, unc-49, ptl-1, kin-1,
cal-4, amt-3, slo-2, kcc-2, cka-2, rimb-1, madd-4, snn-1, plc-1, lgc-57, aldo-1, mgl-3, flp-3, slo-1, mod-1, tbc-8, qui-1, cmk-1, egl-2, gnrr-4, dop-2, syd-1, bug-1, ncx-5, flp-9

Gene list: negative regulation of dauer entry (GO:1905910)
